abnormal inner cell mass morphology
Mus musculus, Mouse Genome Informatics, Mammalian Phenotype annotations of single-gene genotypes

any structural anomaly of the cells of the blastocyst that develop into the body of the embryo and some extraembryonic tissues

Identifier: MP:0002718
Synonyms: abnormal embryoblast
Parent terms: is a abnormal blastocyst morphology
Child terms with annotated genes: absent inner cell mass (30); inner cell mass degeneration (33)

Genes whose perturbation gives this phenotype (58):
- Ahctf1 (AT hook containing transcription factor 1): Ahctf1<tm1Taga>/Ahctf1<tm1Taga> PMID:15507119
- Arpc3 (actin related protein 2/3 complex, subunit 3): Arpc3<Tn(sb-lacZ,GFP)T5.117Jtak>/Arpc3<Tn(sb-lacZ,GFP)T5.117Jtak> PMID:16880528
- Atp6v0c (ATPase, H+ transporting, lysosomal V0 subunit C): Atp6v0c<tm1Hka>/Atp6v0c<tm1Hka> PMID:11112332
- Aurka (aurora kinase A): Aurka<tm1.2Sbsn>/Aurka<tm1.2Sbsn> PMID:18345035
- Aurkb (aurora kinase B): Aurkb<tm1.2Mama>/Aurkb<tm2.2Mama> PMID:21613325
- Cdc25a (cell division cycle 25A): Cdc25a<tm1.1Hpw>/Cdc25a<tm1.1Hpw> PMID:19273838
- Cdk12 (cyclin dependent kinase 12): Cdk12<tm1.2Mjfn>/Cdk12<tm1.2Mjfn> PMID:26658019
- Chd8 (chromodomain helicase DNA binding protein 8): Chd8<tm1Kei>/Chd8<tm1Kei> PMID:15367660
- Cherp (calcium homeostasis endoplasmic reticulum protein): Cherp<em1(IMPC)J>/Cherp<em1(IMPC)J>
- Cnot3 (CCR4-NOT transcription complex, subunit 3): Cnot3<tm1Pngr>/Cnot3<tm1Pngr> PMID:20371351
- Cog1 (component of oligomeric golgi complex 1): Cog1<em1(IMPC)Bay>/Cog1<em1(IMPC)Bay>
- Cops2 (COP9 signalosome subunit 2): Cops2<tm1Nwe>/Cops2<tm1Nwe> PMID:12972599
- Cops3 (COP9 signalosome subunit 3): Cops3<tm1Jrl>/Cops3<tm2Jrl> PMID:12972600
- Ctnnb1 (catenin beta 1): Ctnnb1<tm2.1Kem>/Ctnnb1<tm2.1Kem> PMID:11262227
- Dad1 (defender against cell death 1): Dad1<tm1Brw>/Dad1<tm1Brw> PMID:10748466
- Dhx8 (DEAH-box helicase 8): Dhx8<em1(IMPC)Mbp>/Dhx8<em1(IMPC)Mbp>
- Dmbt1 (deleted in malignant brain tumors 1): Dmbt1<tm1Qaa>/Dmbt1<tm1Qaa> PMID:15452149
- Dut (deoxyuridine triphosphatase): Dut<em1Bgv>/Dut<em1Bgv> PMID:30987342
- Ect2 (epithelial cell transforming 2): Ect2<tm1.2Cjd>/Ect2<tm1.2Cjd> PMID:22701760
- Egfr (epidermal growth factor receptor): Egfr<tm1Mag>/Egfr<tm1Mag> PMID:7618084
- Exosc2 (exosome component 2): Exosc2<em1(IMPC)J>/Exosc2<em1(IMPC)J> PMID:37940010
- Fbxo5 (F-box protein 5): Fbxo5<tm1Dlim>/Fbxo5<tm1Dlim> PMID:16809773
- Gmnn (geminin): Gmnn<tm1Nyma>/Gmnn<tm1Nyma> PMID:17054725
- H2az1 (H2A.Z variant histone 1): H2az1<tm1Ily>/H2az1<tm1Ily> PMID:11516949
- Hba (hemoglobin alpha chain complex): Hba<th-J>/Hba<th-J> PMID:7589805
- Hnf1b (HNF1 homeobox B): Hnf1b<tm1Sce>/Hnf1b<tm1Sce> PMID:10518496
- Itgb1 (integrin beta 1 (fibronectin receptor beta)): Itgb1<tm1Lscd>/Itgb1<tm1Lscd> PMID:7544312
- Kansl3 (KAT8 regulatory NSL complex subunit 3): Kansl3<em1(IMPC)J>/Kansl3<em1(IMPC)J> PMID:38769918
- Klf5 (Kruppel-like transcription factor 5): Klf5<tm1Yfk>/Klf5<tm1Yfk> PMID:18983969
- Lonp1 (lon peptidase 1, mitochondrial): Lonp1<tm1Otin>/Lonp1<tm1Otin> PMID:25017063
- Mcm10 (minichromosome maintenance 10 replication initiation factor): Mcm10<tm1Hlee>/Mcm10<tm1Hlee> PMID:21693137
- Mcrs1 (microspherule protein 1): Mcrs1<tm1.1(KOMP)Vlcg>/Mcrs1<tm1.1(KOMP)Vlcg> PMID:31671403
- Mybl2 (Myb proto-oncogene like 2): Mybl2<tm1Sis>/Mybl2<tm1Sis> PMID:10497154
- Nanog (Nanog homeobox): Nanog<Gt(D042B07)Wrst>/Nanog<Gt(D042B07)Wrst> PMID:20435031; Nanog<Gt(D047A12)Wrst>/Nanog<Gt(D047A12)Wrst> PMID:20435031
- Ndufa13 (NADH:ubiquinone oxidoreductase subunit A13): Ndufa13<tm1Xc>/Ndufa13<tm1Xc> PMID:15367666
- Nusap1 (nucleolar and spindle associated protein 1): Nusap1<tm1.1Gcm>/Nusap1<tm1.1Gcm> PMID:20807801
- Pdcd2 (programmed cell death 2): Pdcd2<tm1Jcs>/Pdcd2<tm1Jcs> PMID:20813103
- Pikfyve (phosphoinositide kinase, FYVE type zinc finger containing): Pikfyve<tm1.2Ashi>/Pikfyve<tm1.2Ashi> PMID:21349843
- Rbbp4 (retinoblastoma binding protein 4, chromatin remodeling factor): Rbbp4<em1(IMPC)Mbp>/Rbbp4<em1(IMPC)Mbp> PMID:32285100
- Ruvbl2 (RuvB-like AAA ATPase 2): Ruvbl2<em1(IMPC)Bay>/Ruvbl2<em1(IMPC)Bay>
- Sall4 (spalt like transcription factor 4): Sall4<tm1Tre>/Sall4<tm1Tre> PMID:17060609; Sall4<tm2Ryn>/Sall4<tm2Ryn> PMID:16790473
- Serpinb5 (serine (or cysteine) peptidase inhibitor, clade B, member 5): Serpinb5<tm1Zha>/Serpinb5<tm1Zha> PMID:14985257
- Smarcc1 (SWI/SNF related BAF chromatin remodeling complex subunit C1): Smarcc1<tm1Rhs>/Smarcc1<tm1Rhs> PMID:11604513
- Taf10 (TATA-box binding protein associated factor 10): Taf10<tm1.1Lzt>/Taf10<tm1.1Lzt> PMID:12773572
- Taf5 (TATA-box binding protein associated factor 5): Taf5<em1(IMPC)J>/Taf5<em1(IMPC)J> PMID:38593904
- Tgs1 (trimethylguanosine synthase 1): Tgs1<tm1.2Jkr>/Tgs1<tm1.2Jkr> PMID:22982455
- Thoc3 (THO complex 3): Thoc3<em1(IMPC)J>/Thoc3<em1(IMPC)J>
- Trim59 (tripartite motif-containing 59): Trim59<tm1Ryag>/Trim59<tm1Ryag> PMID:29467473
- Ttc1 (tetratricopeptide repeat domain 1): Ttc1<em1(IMPC)Mbp>/Ttc1<em1(IMPC)Mbp>
- Ttk (Ttk protein kinase): Ttk<em1(IMPC)J>/Ttk<em1(IMPC)J>
- Uba3 (ubiquitin-like modifier activating enzyme 3): Uba3<tm1Tchi>/Uba3<tm1Tchi> PMID:11696557
- Ube2i (ubiquitin-conjugating enzyme E2I): Ube2i<tm1.1Adej>/Ube2i<tm1.1Adej> PMID:16326389
- Zc3h4 (zinc finger CCCH-type containing 4): Zc3h4<em1(IMPC)Mbp>/Zc3h4<em1(IMPC)Mbp> PMID:33246328
- Zfp830 (zinc finger protein 830): Zfp830<tm1Cota>/Zfp830<tm1Cota> PMID:15988037
- Znhit1 (zinc finger, HIT domain containing 1): Znhit1<em1(IMPC)J>/Znhit1<em1(IMPC)J> PMID:39194072
- Znhit2 (zinc finger, HIT domain containing 2): Znhit2<em1(IMPC)J>/Znhit2<em1(IMPC)J> PMID:39194072
- Zpr1 (ZPR1 zinc finger): Zpr1<tm1Rjd>/Zpr1<tm1Rjd> PMID:15767679
- Zwint (ZW10 interactor): Zwint<em1(IMPC)J>/Zwint<em1(IMPC)J>

Further genes annotated to more specific terms (52):
Ssb, Brd4, Pprc1, Gnl3, Fgfr2, Ndel1, Cops5, Ctnna1, Birc5, Mtor, Mga, Bard1, Ppp4c, Scfd1, Mnat1, Nup93, Csnk2b, Tada3, Mbtps1, Tubgcp2, Polr1b, Pot1a, Mad2l1, Eny2, Racgap1,
Mis18a, Pold1, Emg1, Taf12, Ctcf, Pou5f1, Haus4, Smarca5, Nelfb, Nbn, Tbcc, Taf8, Thoc1, Fen1, Cenpa, Pdcd7, Zfp24, Cdc7, Ptpn11, Bub3, Trrap, Ssrp1, Hemk2, Incenp, Rae1,
Osbp, Lin9
